MP:0012701 increased embryonic neuroepithelium apoptosis
Mus musculus, Enrichr library MGI Mammalian Phenotype 2017

Set type: genes associated with a phenotype

Genes (16):
- Aph1a (aph1 homolog A, gamma secretase subunit)
- Ncstn (nicastrin)
- Kdm2b (lysine (K)-specific demethylase 2B)
- Gjc1 (gap junction protein, gamma 1)
- Brd2 (bromodomain containing 2)
- HLA-DOA
- Kat14 (lysine acetyltransferase 14)
- Kras (Kras proto-oncogene, GTPase)
- Daxx (Fas death domain-associated protein)
- Tulp3 (TUB like protein 3)
- Lmo4 (LIM domain only 4)
- Tcof1 (treacle ribosome biogenesis factor 1)
- Vcl (vinculin)
- Lemd2 (LEM domain containing 2)
- Pax3 (paired box 3)
- Ambra1 (autophagy/beclin 1 regulator 1)
